Organism: Saccharomyces cerevisiae
Source: YeastEnrichr library GO Biological Process 2018
Set type: genes annotated to a Gene Ontology biological process

Genes (19):
- BMS1 (GTPase BMS1)
- DHR2 (RNA helicase)
- DIP2 (snoRNA-binding rRNA-processing protein DIP2)
- EFG1 (Efg1p)
- FAF1 (Faf1p)
- FYV7 (Fyv7p)
- KRE33 (ribosome biosynthesis protein KRE33)
- NOB1 (rRNA-binding endoribonuclease)
- PWP2 (snoRNA-binding rRNA-processing protein PWP2)
- RIO1 (protein kinase RIO1)
- RIO2 (protein kinase RIO2)
- RPS13 (40S ribosomal protein uS15 RPS13)
- RPS9A (40S ribosomal protein uS4 RPS9A)
- RPS9B (40S ribosomal protein uS4 RPS9B)
- RRP12 (mRNA-binding protein RRP12)
- RRP3 (RNA-dependent ATPase RRP3)
- SAS10 (rRNA-processing protein SAS10)
- UTP22 (rRNA-processing protein UTP22)
- UTP25 (rRNA-binding ribosome biosynthesis protein UTP25)

Gene list: RRP5
